Transcription factor: ZBTB32 (zinc finger and BTB domain containing 32)
Species: Homo sapiens
Database: ChEA3 tissue library, skin
Content: genes co-expressed with the factor in samples of this tissue

Co-expressed genes (299):
GZMB, TNFRSF8, IFNG, IL9, IL22, PRF1, IL2RA, AC093063.2, CRYAA, CXCR2P1, GBP5, KIR2DL3, TBX21, NTN3, TMPRSS5, IL2RB, RPP40P1, CCR7, GRAMD1B, RYR2, PCDHA8, PHB2, GS1-410F4.5, RP11-299H22.3, AC073091.2,
C19orf67, SRSF1P1, MYH4, RP11-601H16.1, PCDHA3, NBPF5P, MYH13, MYO1G, RP11-467M13.3, RNF213, ZNF324, SUCLA2P2, OR51I1, PES1P1, RP11-335E8.1, RP11-42L13.3, ALK, ATXN3L, GS1-600G8.4, OR51B2, OR51B3P, OR10D3, CTD-2269E23.3, RP11-275A14.1, NCF1B,
OR52D1, MZF1, AC009014.3, AC000374.1, OR51M1, OR51B8P, OGT, OR8G2P, GOLGA2P11, OR8D1, PMPCAP1, MYH1, AKAP8P1, PCDHA2, OR8G1, SMG1P5, ATP6V0CP2, TPTE, OR51Q1, OR51B6, RP11-419C19.1, EIF3FP1, DUXAP9, RP11-262H14.5, POLR2J2,
AC104389.31, RP11-540D14.8, SYTL5, OR8D2, SLC26A2, RP11-697E23.1, RP11-419C19.3, BAGE2, OR8B2, UBR4, U91328.2, OR8X1P, BIRC6, RP11-488L18.4, AC004980.7, KSR1, MED15P1, DMRTA1, SOX5, WDR27, NFYAP1, RP11-536C10.10, OR51I2, OR8B6P, RPL32P14,
H2BP2, RP13-492C18.2, OR8B8, MED15P7, OR8B10P, PROCA1, TNFRSF9, POTEG, CTD-2134P3.2, OR8B4, OR8G3, DNHD1, AC009310.1, RP11-109L13.5, ADAM22, POTEE, POTEI, OR51J1, OR51A10P, CTD-2269E23.2, NF1P6, WI2-88277B6.1, CCDC144NL, SLC5A3, OR8C1P,
CYTIP, PCDHA7, RP11-848G14.5, AACSP1, TUBB8P1, HLA-DRB2, RGPD2, RP11-702C7.1, RP11-15H20.2, WASH5P, CTD-3222D19.2, RAB28P1, RP11-1415C14.3, PPFIBP1, DUX4L47, PGS1, TUFMP1, FCGR3A, HERC2P2, SALL4P1, C20orf204, IDO1, COL19A1, ANKRD30A, FOXR2,
ST8SIA4, GSTA7P, SLC25A24P1, TRAF1, SPATA31C2, COL9A3, SLC26A1, ACTBL2, C2CD4B, OR8A2P, PHF2P2, EYA4, SLITRK5, AHSP, PCDHA10, GTF2IP13, SORCS1, UHRF2, AC136616.1, CH17-38B12.4, OR6L2P, TBX10, KCNV2, CXCL11, RP13-146A14.1,
SLC6A10P, GRAMD4P2, NF1P8, PARP8, URB1, RBM15, STX16-NPEPL1, KNTC1, TGM6, RP11-345K9.3, RP11-536C10.26, CST7, KRTAP20-2, ARHGAP11B, CENPIP1, RP11-124L9.2, OR8B9P, FAR2P1, SUCLG2P4, LA16C-3G11.7, RP11-467D10.2, NPM1P14, TAS2R3, MELTF, NSUN5P1,
SLC16A6P1, RHOF, CXCL9, EPHA3, AL589743.1, SIRPD, FAR2P4, HBM, MS4A13, TMEM95, OR8Q1P, RAC1P9, PDCD11, FAM186B, BMS1P22, ACP6, INTS3, OR51K1P, DNM1, GPR132, RP11-381O7.3, CLPSL1, THADA, SMR3B, H3-7,
MGAM2, DOCK4, GOLGA8A, BRAT1, FCGR1CP, OR8B1P, AP000769.1, CTAGE14P, OR51B5, MEOX2, USP24P1, BX004987.1, NBPF4, POLR2J3, PCDHA6, DPY19L3, SNX18P3, RP11-211G3.2, RP11-498E11.2, MMP16, FP325317.1, AC104057.1, TMTC2, GLYATL3, AC002075.3,
ZNF608, MTAP, TNFRSF4, STAG3, SNX18P12, TRRAP, HERC2P10, SLC7A10, DCAF8, NKG7, RP11-236F9.2, ZNF646, MMP23B, CLDN14, CTD-3105H18.16, RP11-378I6.2, RP11-989E6.11, AC104073.1, CCDC144BP, ERVW-1, AP000705.6, RP11-373A6.1, CTD-2146O16.1, USP34, RP11-1023L17.2,
VENTXP3, AL356585.1, AL356585.2, FCGR1BP, GRM8, NR2C2, SUGP2, AVPR2, RP11-667F9.1, IL26, ABCC6P1, ATR, RHPN1, AGMO, PRKDC, ITGB3, HERC2, RP11-454P7.3, INTS4P2, ARHGAP4, PHB1P13, RP11-378I6.3, NDUFB10P2, CH507-152C13.3
